# Late-onset proximal muscle weakness

Organism: Homo sapiens
Source: DisGeNET, all sources
Class: Finding

Score 0.1 to 0.3 (7):
- CACNA1S (calcium voltage-gated channel subunit alpha1 S)
- CRYAB (crystallin alpha B)
- DES (desmin)
- GABRA3 (gamma-aminobutyric acid type A receptor subunit alpha3)
- SCN4A (sodium voltage-gated channel alpha subunit 4)
- KCNE3 (potassium voltage-gated channel subfamily E regulatory subunit 3)
- KCNJ18 (potassium inwardly rectifying channel subfamily J member 18)

UMLS: C4025578
